Compound: 1245-13-2
Species: Homo sapiens
Database: DSigDB
Evidence: ChEMBL activity

Targets (1):
- LCK (LCK proto-oncogene, Src family tyrosine kinase)
